Organism: Canis lupus familiaris
Source: Gene Ontology annotations
Aspect: cellular component
Evidence codes: IBA biological aspect of ancestor; IEA electronic annotation

Genes annotated directly (5):
- AIMP2 (aminoacyl tRNA synthetase complex interacting multifunctional protein 2): part of, IEA; IBA
- IARS1 (isoleucyl-tRNA synthetase 1): part of, IEA
- RARS1 (arginyl-tRNA synthetase 1): part of, IEA
- LARS1 (leucyl-tRNA synthetase 1): part of, IEA
- EEF1E1 (eukaryotic translation elongation factor 1 epsilon 1): part of, IEA; IBA

Genes annotated directly: part of, IBA; IEA (5):
- DARS1 (aspartyl-tRNA synthetase 1)
- EPRS1 (glutamyl-prolyl-tRNA synthetase 1)
- KARS1 (lysyl-tRNA synthetase 1)
- MARS1 (methionyl-tRNA synthetase 1)
- QARS1 (glutaminyl-tRNA synthetase 1)

GO term: aminoacyl-tRNA synthetase multienzyme complex
A multienzyme complex found in all multicellular eukaryotes composed of eight proteins with aminoacyl-tRNA synthetase activities (abbreviated as: ArgRS, AspRS, GluProRS, GlnRS, IleRS, LeuRS, LysRS, MetRS where RS is the enzyme, preceded by the amino acid it uses as a substrate) as well as three non-synthetase proteins (p43, p38, and p18) with diverse functions. Several of these subunits are known dimers, so the total polypeptide count in the multisynthetase complex is at least fifteen. All of the enzymes in this assembly catalyze the same reaction, the covalent attachment of an amino acid to either the 2'- or 3'-hydroxyl of the 3'-terminal adenosine of tRNA, but using different substrates.
Identifier: GO:0017101
Synonyms: aminoacyl-tRNA synthetase complex; multisynthetase complex
Parent terms: is a intracellular protein-containing complex; is a catalytic complex
